Organism: Homo sapiens
Source: Harmonizome
Phenotype-causing gene mutations of human phenotypes from disease knowledgebases

ulnar deviation of the 3rd finger: GDF5
  Displacement of the 3rd finger towards the ulnar side (i.e., towards the ring finger). (Human Phenotype Ontology, HP_0009463)
decreased number of sweat glands: TP63
  The presence of fewer than normal sweat glands. (Human Phenotype Ontology, HP_0007500)
autosomal dominant somatic cell mutation: LYL1
enlargement of the proximal femoral epiphysis: COL10A1, CCN6
  An abnormal enlargement of the proximal epiphysis of the femur. (Human Phenotype Ontology, HP_0003371)
aplasia of the abdominal wall musculature: CHRM3
  Absence of the abdominal musculature. (Human Phenotype Ontology, HP_0005199)
y-linked inheritance: AMELY, DAZ1, KDM5D, RPS4Y1, SRY, USP9Y
  A mode of inheritance that is observed for traits related to a gene encoded on the Y chromosome. (Human Phenotype Ontology, HP_0001450)
midline facial cleft: DYNC2H1, IFT80, DYNC2I2, WDR35, DYNC2I1
  A congenital malformation with a cleft (gap or opening) in the midline of the face. (Human Phenotype Ontology, HP_0100629)
impaired adp-induced platelet aggregation: HPS6, P2RY12
  Abnormal platelet response to ADP as manifested by reduced or lacking aggregation of platelets upon addition of ADP. (Human Phenotype Ontology, HP_0004866)
increased erythrocyte protoporphyrin concentration: ALAS2
  An increased concentration of protoporphyrins in erythrocytes. (Human Phenotype Ontology, HP_0012187)
absent metatarsal bone: FGFR2, LMBR1, TWIST1
  A developmental abnormality characterized by the absence (aplasia) of a metatarsal bone. (Human Phenotype Ontology, HP_0010744)
aplasia/hypoplasia of the musculature of the pelvis: SGCB, TRIM32, VCP
trident hand: FGFR3
  A hand in which the fingers are of nearly equal length and deflected at the first interphalangeal joint, so as to give a forklike shape consisting of separation of the first and second as well as the third and fourth digits. (Human Phenotype Ontology, HP_0004060)
retinal pigment epithelial atrophy: MFRP, SNRNP200, TOPORS
paroxysmal ventricular tachycardia: GNAI2
short 4th toe: TBX3
  Underdevelopment (hypoplasia) of the fourth toe. (Human Phenotype Ontology, HP_0008093)
atrioventricular canal defect with right ventricle aorta and pulmonary atresia: CRELD1
  An atrioventricular canal defect whereby the aorta arises from right ventricle instead of from the left ventricle combined with atresia of the pulmonic valve. (Human Phenotype Ontology, HP_0005298)
abnormality of the fifth metatarsal bone: FLNA
  An anomaly of the fifth metatarsal bone. (Human Phenotype Ontology, HP_0008089)
shortening of all proximal phalanges of the fingers: COL2A1, GDF5
  Congenital hypoplasia of proximal phalanx of finger of all fingers. (Human Phenotype Ontology, HP_0006144)
abnormality of the epiphyses of the distal phalanx of finger: TRPS1
  Any anomal of distal epiphysis of phalanx of finger. (Human Phenotype Ontology, HP_0010243)
pleural lymphangiectasia: CCBE1
low-frequency hearing loss: DIAPH1
  A type of hearing impairment affecting primarily the low frequencies of sound (125 Hz to 1000 Hz). (Human Phenotype Ontology, HP_0008542)
autosomal dominant contiguous gene syndrome: PAX3, RPS14
abnormal atrioventricular connection: NKX2-5
  An abnormality of the circulatory connection between atria and ventricles. (Human Phenotype Ontology, HP_0011546)
fetal cystic hygroma: ATN1
  The presence during the prenatal period of a cystic mass with multiple septa with multiple, asymmetric, thin-walled cysts near the posterior aspect of the neck. Fetal cystic hygroma can be defined as nuchal translucency with or without septations measuring greater than 3.0 mm. (Human Phenotype Ontology, HP_0010878)
warfarin-induced skin necrosis: PROC, PROS1
increased urinary thiosulfate: MOCS1
  Increased concentration of thiosulfate(2-) in the urine. (Human Phenotype Ontology, HP_0011943)
broad hallux phalanx: GLI3, HOXD13
  An increase in width in one or more phalanges of the big toe. (Human Phenotype Ontology, HP_0010059)
distal shortening of limbs: GLI3, HDAC6
increased urinary urate: SLC22A12
  Elevanted concentration of urate in the urine. (Human Phenotype Ontology, HP_0012611)
short fourth metatarsal: DCHS1, EZH2, FAT4, PHYH
  Short fourth metatarsal bone. (Human Phenotype Ontology, HP_0004689)

Collection: HPO Gene-Disease Associations
